GO term: D-ribose catabolic process
Species: Drosophila melanogaster
Database: Gene Ontology annotations
Description: The chemical reactions and pathways resulting in the breakdown of D-ribose (ribo-pentose).
Identifier: GO:0019303
Synonyms: D-ribose breakdown; D-ribose catabolism; D-ribose degradation
Parent terms: is a D-ribose metabolic process; is a pentose catabolic process
Aspect: biological process
Evidence codes: IEA electronic annotation

Genes annotated directly (2):
- CG17010 (uncharacterized protein): involved in, IEA
- CG13369 (uncharacterized protein): involved in, IEA
